Acute monoblastic leukemia
Homo sapiens, Enrichr library DisGeNET

Set type: genes associated with a disease
Resource: https://www.disgenet.org

Genes (16):
ACHE ALL1 CD44 F3 FANCB FLT3 GPHN IL2 IL2RG KMT2A MCL1 MLLT10 RUNX1 RUNX1T1 THBD TP53
